microRNA set: NAXD
Species: Homo sapiens
Database: miEAA, miRTarBase mature

microRNAs (15):
hsa-miR-2053, hsa-miR-2355-5p, hsa-miR-3120-5p, hsa-miR-32-3p, hsa-miR-4635, hsa-miR-4760-5p, hsa-miR-488-3p, hsa-miR-511-5p, hsa-miR-569, hsa-miR-576-3p, hsa-miR-633, hsa-miR-6507-3p, hsa-miR-6830-3p, hsa-miR-6888-3p, hsa-miR-8061
